# congenital nonspherocytic hemolytic anemia 2

Organism: Xenopus laevis
Source: Alliance of Genome Resources disease annotations
Evidence codes: IEA electronic annotation

A congenital nonspherocytic hemolytic anemia that has material basis in homozygous or compound heterozygous mutation in the PKLR gene on chromosome 1q22.

Associated genes (2):
- pklr.L (pyruvate kinase L/R L homeolog): implicated via orthology, IEA based on PKLR (Hsa)
- pklr.S (pyruvate kinase L/R S homeolog): implicated via orthology, IEA based on PKLR (Hsa)

Identifier: DOID:0111077
Synonyms: CNSHA2; hemolytic anemia due to red cell pyruvate kinase deficiency; PK deficiency; pyruvate kinase deficiency; pyruvate kinase deficiency of erythrocyte; pyruvate kinase deficiency of red cells
Parent terms: is a autosomal recessive disease; is a congenital nonspherocytic hemolytic anemia; is a Pyruvate Metabolism, Inborn Errors
